RASD1
Homo sapiens, Harmonizome dataset Pathway Commons Protein-Protein Interactions

RAS, dexamethasone-induced 1. This gene encodes a member of the Ras superfamily of small GTPases and is induced by dexamethasone. The encoded protein is an activator of G-protein signaling and acts as a direct nucleotide exchange factor for Gi-Go proteins. This protein interacts with the neuronal nitric oxide adaptor protein CAPON, and a nuclear adaptor protein FE65, which interacts with the Alzheimer's disease amyloid precursor protein. This gene may play a role in dexamethasone-induced alterations in cell morphology, growth and cell-extracellular matrix interactions. Epigenetic inactivation of this gene is closely correlated with resistance to dexamethasone in multiple myeloma cells. Alternatively spliced transcript variants encoding different isoforms have been found for this gene.[provided by RefSeq, Sep 2011] (NCBI Entrez Gene Database, 51655)

Link: http://www.ncbi.nlm.nih.gov/gene/51655
Set type: interacting protein
Association: protein-protein associations from low-throughput or high-throughput protein-protein interaction data
Measurement: association by data aggregation

Genes (7):
GNAI2, NR2F6, NOS1AP, NOS1, GNB1, GNAI1, PLSCR1
